TGFBR2 (transforming growth factor beta receptor 2)
Homo sapiens, KEA3, PIPs library

Content: binding partners predicted by PIPs

Interacting proteins (16):
CHN2 CREBBP CSF1R FYN GIT2 LYN PDGFRB PDPK1 RHEB RHOB SMAD1 SMAD2 SMAD3 TGFB1 TGFBR1 VAV1
